Structure: indirect flight muscle motor neuron DLMN4
Species: Drosophila melanogaster
Database: Alliance of Genome Resources curated wild-type expression
Description: Motor neuron that innervates the dorsal longitudinal indirect flight muscle 4 (45c) (Ikeda and Koenig, 1988). Its soma is found ipsilateral to its innervated muscle, ventrally at the border between the pro- and meso-thoracic neuromeres, clustered with the somas of DLMN1-3 (Ikeda and Koenig, 1988). Its large soma is in a relatively ventral posterior position within the cluster (Ikeda and Koenig, 1988). A branch travels towards the dorsal midline of the mesothoracic neuromere and has dendritic arborization mainly ipsilaterally, with some also contralaterally (Ikeda and Koenig, 1988). Its axon exits the ventral nerve cord in the posterior dorsal mesothoracic nerve (Ikeda and Koenig, 1988).
Identifier: FBbt:00004078
Synonyms: DLMN4; flight muscle motor neuron DLM4; indirect flight flight muscle 45c motor neuron; indirect flight flight muscle DLM4 motor neuron; indirect flight muscle motor neuron DLMNc; indirect flight muscle motor neuron MN4
Parent terms: is a DLM motor neuron

Genes expressed here (2):
- Toll-6 (Toll-6): (adult stage, in situ reporter) PMID:20503421
- futsch (futsch): (adult stage, in situ reporter) PMID:20503421
